# MED24

Organism: Homo sapiens
Source: miEAA, NPInter mature

microRNAs (19):
- hsa-miR-744-3p
- hsa-miR-362-3p
- hsa-miR-329-3p
- hsa-miR-16-1-3p
- hsa-miR-491-3p
- hsa-miR-377-3p
- hsa-miR-324-3p
- hsa-miR-190b-5p
- hsa-miR-31-5p
- hsa-miR-499a-3p
- hsa-miR-296-3p
- hsa-miR-2115-3p
- hsa-miR-766-3p
- hsa-miR-196b-3p
- hsa-miR-4257
- hsa-miR-1197
- hsa-miR-603
- hsa-miR-4326
- hsa-miR-190a-5p
